Organism: Homo sapiens
Source: MSigDB 2026.2.Hs, Human Phenotype Ontology

Members (70):
ATP6V1B2 BHLHA9 BMP2 BMP4 BMPR1B CEP152 CHSY1 COL10A1 COL2A1 DOCK6 DVL1 EIF2AK3 ERF ERI1 FGFR1 FGFR2 FGFR3 FIG4 GDF5 GJA1 GMNN GNB2 HOXA13 HOXD13 IFT140
IFT57 IGF2 IHH INTU KDM6A KMT2A KMT2D KNSTRN LMNA MBD5 MECOM MEGF8 MIR17HG MYCN NFIX NIN NOG NPR3 NSDHL PCNT PDE4D PHF6 PIK3CD POLA1 PTBP1
PTDSS1 PTH1R PUF60 PUM1 RAB23 RAI1 RBBP8 RMP64 ROR2 RUNX2 SLC26A2 SRCAP TBX5 TFAP2B TOP2B TRPS1 TRPV4 VAC14 WNT5A ZRSR2

Gene set: HP_ABNORMAL_MIDDLE_PHALANX_MORPHOLOGY_OF_THE_HAND
Abnormal middle phalanx morphology of the hand. An anomaly of middle phalanx of finger. [https://orcid.org/0000-0002-0736-9199]
Exact source: HP:0009833
